microRNA set: DNA replication, synthesis of RNA primer (GO:0006269)
Species: Mus musculus
Database: miEAA, GO Annotations indirect mature

microRNAs (14):
- mmu-miR-1195
- mmu-miR-1199-5p
- mmu-miR-126a-5p
- mmu-miR-133a-3p
- mmu-miR-1a-3p
- mmu-miR-206-3p
- mmu-miR-298-5p
- mmu-miR-3089-5p
- mmu-miR-3473d
- mmu-miR-674-5p
- mmu-miR-709
- mmu-miR-804
- mmu-miR-876-5p
- mmu-miR-881-3p
